# Elevated expression in hippocampal CA1-3 (brain cell type)

Organism: Homo sapiens
Source: Human Protein Atlas

Genes (80):
- PLA2G4E (phospholipase A2 group IVE): (cell type enhanced, 5.2 nCPM)
- ST6GALNAC5 (ST6 N-acetylgalactosaminide alpha-2,6-sialyltransferase 5): (cell type enhanced, 1854.7 nCPM)
- CABP1 (calcium binding protein 1): (cell type enhanced, 399.7 nCPM)
- TCERG1L (transcription elongation regulator 1 like): (cell type enhanced, 178.8 nCPM)
- CCKAR (cholecystokinin A receptor): (cell type enhanced, 2.1 nCPM)
- CRYBB2 (crystallin beta B2): (cell type enhanced, 11.7 nCPM)
- PRSS55 (serine protease 55): (cell type enhanced, 12.0 nCPM)
- FIBCD1 (fibrinogen C domain containing 1): (group enriched, 18.3 nCPM)
- ACP4 (acid phosphatase 4): (cell type enhanced, 1.1 nCPM)
- TMEM200A (transmembrane protein 200A): (cell type enhanced, 66.6 nCPM)
- CLMB (calcimembrin): (cell type enhanced, 17.5 nCPM)
- PNLIPRP3 (pancreatic lipase related protein 3): (cell type enhanced, 2.3 nCPM)
- SEMA3D (semaphorin 3D): (cell type enhanced, 127.1 nCPM)
- ZDHHC23 (zDHHC palmitoyltransferase 23): (cell type enhanced, 81.2 nCPM)
- NOX4 (NADPH oxidase 4): (cell type enhanced, 42.1 nCPM)
- KCNJ15 (potassium inwardly rectifying channel subfamily J member 15): (cell type enhanced, 1.1 nCPM)
- RXFP2 (relaxin family peptide receptor 2): (cell type enhanced, 10.4 nCPM)
- KLRG2 (killer cell lectin like receptor G2): (group enriched, 3.3 nCPM)
- PEX5L (peroxisomal biogenesis factor 5 like): (cell type enhanced, 2571.4 nCPM)
- RUFY4 (RUN and FYVE domain containing 4): (group enriched, 8.0 nCPM)
- FEZF2 (FEZ family zinc finger 2): (cell type enhanced, 51.6 nCPM)
- LHX2 (LIM homeobox 2): (group enriched, 33.3 nCPM)
- ARC (activity regulated cytoskeleton associated protein): (cell type enhanced, 21.2 nCPM)
- KCNN2 (potassium calcium-activated channel subfamily N member 2): (cell type enhanced, 649.6 nCPM)
- CTXND1 (cortexin domain containing 1): (cell type enhanced, 295.0 nCPM)
- CSN1S1 (casein alpha s1): (cell type enriched, 31.5 nCPM)
- FGF8 (fibroblast growth factor 8): (cell type enhanced, 2.4 nCPM)
- OR51M1 (olfactory receptor family 51 subfamily M member 1): (group enriched, 6.3 nCPM)
- TECRL (trans-2,3-enoyl-CoA reductase like): (cell type enhanced, 1.1 nCPM)
- VXN (vexin): (cell type enhanced, 79.6 nCPM)
- SACK1D (scaffolding CK1 anchoring protein D): (group enriched, 10.1 nCPM)
- ATP6V1C2 (ATPase H+ transporting V1 subunit C2): (cell type enhanced, 20.9 nCPM)
- MYBPHL (myosin binding protein H like): (cell type enhanced, 9.7 nCPM)
- TRPC4 (transient receptor potential cation channel subfamily C member 4): (cell type enhanced, 411.7 nCPM)
- ASGR2 (asialoglycoprotein receptor 2): (cell type enriched, 10.3 nCPM)
- SLC26A4 (solute carrier family 26 member 4): (cell type enhanced, 144.5 nCPM)
- TESPA1 (thymocyte expressed, positive selection associated 1): (cell type enhanced, 116.6 nCPM)
- MMP26 (matrix metallopeptidase 26): (cell type enhanced, 14.7 nCPM)
- STC2 (stanniocalcin 2): (cell type enhanced, 2.3 nCPM)
- SERPINB13 (serpin family B member 13): (cell type enhanced, 2.6 nCPM)
- IL12RB2 (interleukin 12 receptor subunit beta 2): (cell type enhanced, 110.5 nCPM)
- PKP2 (plakophilin 2): (group enriched, 52.8 nCPM)
- DSG3 (desmoglein 3): (group enriched, 1.1 nCPM)
- C13orf42 (chromosome 13 open reading frame 42): (cell type enhanced, 4.4 nCPM)
- TACR3 (tachykinin receptor 3): (cell type enhanced, 66.1 nCPM)
- SOHLH1 (spermatogenesis and oogenesis specific basic helix-loop-helix 1): (cell type enhanced, 22.2 nCPM)
- PLA2G4D (phospholipase A2 group IVD): (cell type enhanced, 2.7 nCPM)
- TMPRSS13 (transmembrane serine protease 13): (cell type enhanced, 2.6 nCPM)
- OR51E2 (olfactory receptor family 51 subfamily E member 2): (group enriched, 15.0 nCPM)
- POSTN (periostin): (cell type enhanced, 107.8 nCPM)
- RFX6 (regulatory factor X6): (cell type enhanced, 1.2 nCPM)
- CCBE1 (collagen and calcium binding EGF domains 1): (cell type enhanced, 458.6 nCPM)
- HTR1A (5-hydroxytryptamine receptor 1A): (cell type enhanced, 1.5 nCPM)
- TOPAZ1 (testis and ovary specific TOPAZ 1): (cell type enhanced, 5.0 nCPM)
- MET (MET proto-oncogene, receptor tyrosine kinase): (cell type enhanced, 48.0 nCPM)
- POU3F1 (POU class 3 homeobox 1): (cell type enhanced, 47.1 nCPM)
- SATB2 (SATB homeobox 2): (group enriched, 296.1 nCPM)
- AMN (amnion associated transmembrane protein): (cell type enhanced, 4.9 nCPM)
- CABP7 (calcium binding protein 7): (cell type enhanced, 15.4 nCPM)
- MAS1 (MAS1 proto-oncogene, G protein-coupled receptor): (cell type enhanced, 30.6 nCPM)
- OR52A5 (olfactory receptor family 52 subfamily A member 5): (cell type enhanced, 1.2 nCPM)
- GPR151 (G protein-coupled receptor 151): (cell type enhanced, 1.1 nCPM)
- SAMD3 (sterile alpha motif domain containing 3): (cell type enhanced, 421.1 nCPM)
- ABCC12 (ATP binding cassette subfamily C member 12): (cell type enhanced, 13.9 nCPM)
- CLPSL1 (colipase like 1): (group enriched, 9.4 nCPM)
- RASL10A (RAS like family 10 member A): (cell type enhanced, 78.3 nCPM)
- TRAPPC3L (trafficking protein particle complex subunit 3L): (cell type enhanced, 3.2 nCPM)
- CBLN2 (cerebellin 2 precursor): (cell type enhanced, 530.6 nCPM)
- COL5A2 (collagen type V alpha 2 chain): (cell type enhanced, 684.1 nCPM)
- GDA (guanine deaminase): (cell type enhanced, 266.9 nCPM)
- COL24A1 (collagen type XXIV alpha 1 chain): (cell type enhanced, 818.7 nCPM)
- ADAM2 (ADAM metallopeptidase domain 2): (cell type enhanced, 4.2 nCPM)
- TMT1B (thiol methyltransferase 1B): (cell type enhanced, 5.0 nCPM)
- FNDC1 (fibronectin type III domain containing 1): (cell type enhanced, 71.9 nCPM)
- TYR (tyrosinase): (cell type enhanced, 5.1 nCPM)
- SHISA2 (shisa family member 2): (cell type enhanced, 4.9 nCPM)
- LCT (lactase): (cell type enhanced, 2.2 nCPM)
- OR52A1 (olfactory receptor family 52 subfamily A member 1): (cell type enhanced, 2.4 nCPM)
- ADRA1D (adrenoceptor alpha 1D): (group enriched, 12.2 nCPM)
- GLYATL1 (glycine-N-acyltransferase like 1): (cell type enhanced, 8.8 nCPM)
